prospore membrane leading edge
Candida parapsilosis CDC317, Gene Ontology annotations

The region of the prospore membrane that extends to surround the spore nucleus; coated with specific proteins that are thought to play a role in prospore membrane organization.

Identifier: GO:0070056
Synonyms: forespore membrane leading edge
Parent terms: is a membrane; part of prospore membrane
Aspect: cellular component
Evidence codes: IEA electronic annotation

Genes annotated directly (1):
- SSO2 (syntaxin): located in, IEA
